nuclear vitamin D receptor binding
Gallus gallus, Gene Ontology annotations

Binding to a nuclear vitamin D receptor, a nuclear receptor that mediates the action of vitamin D by binding DNA and controlling the transcription of hormone-sensitive genes.

Identifier: GO:0042809
Synonyms: VDR binding
Parent terms: is a nuclear receptor binding
Aspect: molecular function
Evidence codes: IBA biological aspect of ancestor; IEA electronic annotation

Genes annotated directly (2):
- MED1 (mediator complex subunit 1): enables, IBA; IEA
- MED1L (mediator complex subunit 1 like): enables, IBA

Genes annotated directly: enables, IEA (4):
- RXRA (retinoid X receptor alpha)
- TOB2 (transducer of ERBB2, 2)
- SNW1 (SNW domain containing 1)
- TAF7 (TATA-box binding protein associated factor 7)
